GW569293E
Homo sapiens, Probes & Drugs

Targets (6):
- MAPK9 (mitogen-activated protein kinase 9): inhibitor
- MAPK10 (mitogen-activated protein kinase 10): inhibitor; biochemical pActivity 5.84
- GAK (cyclin G associated kinase): inhibitor
- NLK (nemo like kinase): inhibitor
- LATS1 (large tumor suppressor kinase 1): inhibitor
- MAPK14 (mitogen-activated protein kinase 14): inhibitor; biochemical pActivity 5.81
